# preribosome, large subunit precursor

Organism: Caenorhabditis elegans
Source: Gene Ontology annotations
Aspect: cellular component
Evidence codes: IBA biological aspect of ancestor; IEA electronic annotation

A preribosomal complex consisting of 27SA, 27SB, and/or 7S pre-rRNA, 5S rRNA, ribosomal proteins including late-associating large subunit proteins, and associated proteins; a precursor of the eukaryotic cytoplasmic large ribosomal subunit.

Genes annotated directly (3):
- wdr-12 (Ribosome biogenesis protein WDR12 homolog): part of, IEA
- lpd-7 (Pescadillo homolog): part of, IEA
- bop-1 (Ribosome biogenesis protein BOP1 homolog): part of, IBA; IEA

Genes annotated directly: part of, IBA (12):
C16A3.6, C18A3.3, C43E11.9, F10E7.5, F44G4.1, H06I04.3, lpd-6, rrsr-1, T06E6.1, W09C5.1, Y94H6A.5, znf-622

Further genes annotated to more specific terms (1):
- pro-2 (Nucleolar complex protein 2 homolog)

Identifier: GO:0030687
Parent terms: is a preribosome
Child terms with annotated genes: Noc1p-Noc2p complex (1); Noc2p-Noc3p complex (1)
